microRNA set: H3F3B
Species: Homo sapiens
Database: miEAA, miRTarBase mature

microRNAs (115):
- hsa-miR-15a-5p
- hsa-miR-5003-3p
- hsa-miR-544b
- hsa-miR-2053
- hsa-miR-324-5p
- hsa-miR-4259
- hsa-miR-466
- hsa-miR-3681-3p
- hsa-miR-27b-3p
- hsa-miR-513a-3p
- hsa-miR-5699-5p
- hsa-miR-548aj-5p
- hsa-miR-10b-5p
- hsa-miR-5692a
- hsa-miR-523-5p
- hsa-miR-7705
- hsa-miR-10a-5p
- hsa-miR-6856-3p
- hsa-miR-518e-5p
- hsa-miR-519a-5p
- hsa-miR-6816-3p
- hsa-miR-129-2-3p
- hsa-miR-3163
- hsa-miR-513c-3p
- hsa-miR-223-5p
- hsa-miR-4647
- hsa-miR-518f-5p
- hsa-miR-4777-5p
- hsa-miR-183-5p
- hsa-miR-4496
- hsa-miR-618
- hsa-miR-652-3p
- hsa-miR-520g-5p
- hsa-miR-4643
- hsa-miR-7853-5p
- hsa-miR-216a-3p
- hsa-miR-4765
- hsa-miR-1-3p
- hsa-miR-486-5p
- hsa-miR-4426
- hsa-miR-5006-5p
- hsa-miR-105-5p
- hsa-miR-527
- hsa-miR-3606-3p
- hsa-miR-548f-5p
- hsa-miR-505-3p
- hsa-miR-1193
- hsa-miR-3691-5p
- hsa-miR-141-5p
- hsa-miR-129-1-3p
- hsa-miR-1236-3p
- hsa-miR-605-5p
- hsa-miR-1200
- hsa-miR-93-3p
- hsa-miR-499b-5p
- hsa-miR-4715-5p
- hsa-miR-299-5p
- hsa-miR-520c-5p
- hsa-miR-4323
- hsa-miR-27a-3p
- hsa-miR-522-5p
- hsa-miR-1236-5p
- hsa-miR-4662b
- hsa-miR-656-3p
- hsa-miR-6768-5p
- hsa-miR-613
- hsa-miR-367-3p
- hsa-miR-3171
- hsa-miR-4789-3p
- hsa-miR-363-3p
- hsa-miR-4729
- hsa-miR-181a-5p
- hsa-miR-651-3p
- hsa-miR-526a-5p
- hsa-miR-518d-5p
- hsa-miR-432-3p
- hsa-miR-6801-5p
- hsa-miR-374a-3p
- hsa-miR-1233-3p
- hsa-miR-206
- hsa-miR-4324
- hsa-miR-548g-5p
- hsa-miR-4725-5p
- hsa-miR-4328
- hsa-miR-4738-3p
- hsa-miR-22-3p
- hsa-miR-518a-5p
- hsa-miR-32-5p
- hsa-miR-1468-3p
- hsa-miR-3614-5p
- hsa-miR-630
- hsa-miR-34a-5p
- hsa-miR-548aw
- hsa-miR-128-3p
- hsa-miR-16-5p
- hsa-miR-137-3p
- hsa-miR-5196-3p
- hsa-miR-938
- hsa-miR-4494
- hsa-miR-5589-3p
- hsa-miR-4280
- hsa-miR-548x-5p
- hsa-miR-519b-5p
- hsa-miR-4755-3p
- hsa-miR-1261
- hsa-miR-890
- hsa-miR-92b-3p
- hsa-miR-92a-3p
- hsa-miR-361-3p
- hsa-miR-519c-5p
- hsa-miR-4668-3p
- hsa-miR-4793-5p
- hsa-miR-25-3p
- hsa-miR-340-5p
- hsa-miR-548g-3p
